Jaw Abnormalities
Homo sapiens, Enrichr library DisGeNET

Set type: genes associated with a disease
Resource: https://www.disgenet.org

Genes (9):
COL2A1, FAF1, HTT, OTX2, PCSK5, PITX2, POLD1, SMO, TWSG1
